Organism: Homo sapiens
Source: Enrichr library Rummagene transcription factors
Set type: gene sets mined from supplementary tables of open-access papers
Resource: https://rummagene.com/

Genes (424):
MTHFR, ZSWIM6, POLI, WASHC3, ACAP1, TMEM145, ZNF292, MNT, PLIN2, QSOX1, PFKFB4, SMAD9, SERTAD2, ZNF185, BCL10, ARFGEF3, BFSP1, NEMP1, NARF, UACA, PTCH1, DARS1, SLCO1B3, NEURL1, NGLY1,
UPRT, MIDEAS, SPICE1, MNMIP1, CELF5, ANKRD12, PPP1R3B, FGD6, MB21D2, RAB11FIP5, LRP2BP, GTPBP1, S100A10, MOB3A, BBX, HK1, GSE1, ODAD1, NFKB2, TNFRSF10D, P4HA1, TMEM123, SNX33, HBP1, INSIG2,
IRF2BP2, DPCD, GJA3, WDR54, SAV1, MINDY2, SLC36A4, SAP30, GYS1, SNAPC3, TNFRSF10C, SMAD3, PGAM1, NAMPT, NOD2, INTS6L, NR1D1, SLC2A12, KCMF1, ZNF511, TNXB, SMAP2, TMEM87B, HILPDA, FEM1C,
FAM162A, MAPK7, NR2F2, FOXN3, SERINC1, ZMYM2, LTBP3, CLMN, CNTRL, VGLL4, EFHD2, NDRG1, ZDBF2, ENO1, WDR45B, PLEKHM3, RARA, PER1, JMY, DPYSL4, PKD1, NAB2, KIAA1217, BNIP3, CRKL,
FANK1, RNF223, ASPH, ALKBH5, GOLGA1, VEGFA, MAFF, FBXL20, PELI2, ELF3, UNC5CL, PPP1R3E, NEBL, RHD, PAQR5, KDM6B, SLCO1B7, RNF24, EGLN1, HK2, SLCO1B1, MACO1, ENO2, ARHGAP45, PLOD2,
APAF1, ARRDC3, PRSS53, ZBTB1, OTUD1, LDHA, ERRFI1, KDM5B, GIPR, MEF2C, ANKRA2, AHNAK, FCHO2, PGK1, KLHL24, BACH2, SLC1A1, STARD4, NFIL3, INSR, PTPRR, LRRC27, ZC3H6, DIPK2A, MXD1,
RHPN2P1, PLOD1, ERO1A, ETS1, ZNF395, FHIP1A, SLC2A1, LGALS8, SEC61G, MPI, WASF2, PCMTD1, IL1RAP, SIAH2, PHLPP1, CUL4B, GARRE1, PARP16, PIGA, PRX, CDK19, KDM4B, CCDC110, RSRP1, ADM,
GPR160, DDR2, BHLHE40, ALDOA, XPNPEP1, RIC1, AVPI1, PAM, PPP2R5B, MEAK7, OXSM, ALDH8A1, TNIP1, DDIT4, SMAP1, PCED1B, MXI1, AUH, GPR137B, STC2, SPRY1, GABARAPL3, PTPRM, NREP, ALPK1,
RNF122, FA2H, YEATS2, TNFAIP8, LANCL3, BCKDHA, CSRNP1, PTPRH, ESYT2, NEDD4L, RICTOR, PDGFB, LNPK, FBXO42, SEC14L2, HELZ, PDK3, FAM117B, RASSF7, ANO6, FAM110C, NPEPPS, IRS2, INSIG1, ADAMTS13,
RNASE4, USP28, UGP2, ZNF654, EXPH5, GABARAPL1, CEP250, PNRC1, KDM3A, MYADM, SLC16A3, RNMT, CLK3, AK7, SEMA4B, OXSR1, TLE6, PAIP2B, PDK1, PGM1, RRAGD, FBXO32, ZNF608, ATP7A, CITED2,
GLRX, GAPDH, ZBTB44, ICAM5, BTG1, CDA, CEP44, SLC35E1, NIBAN2, LOXL2, RAB20, GDPGP1, TMEM45A, PHF3, RIOK3, FOSL2, PGAM4, ZSWIM5, WSB1, HYAL3, MIMS1, CDH1, TNXA, AK4P3, RIMKLA,
MEGF6, WDR26, RAB3A, SBF2, COL1A1, SLC2A3, INTS13, WFDC3, TRIM8, TCP11L2, ULK1, PFKL, TMCC1, GPI, GPR155, PFKP, RCOR2, DBP, SAMTOR, GBE1, ELL, TMF1, B3GNT4, C1GALT1, LMLN,
OPTN, ANGPTL4, VKORC1, SLC6A6, FOXL1, SLC2A14, BIRC3, FKBP15, SH3GL3, TPD52, MATCAP1, EGLN3, RIPK4, TMEM144, NEDD9, RNF19A, KIAA2013, ALOXE3, ANKZF1, CDCP1, SERPINE1, HELB, ZBTB21, KCTD11, PINK1,
COL13A1, ZBTB25, MAFK, CCNG2, ARID3B, LMBRD2, PLS3, HES1, FBXO8, TPI1, KMT2E, HMGCL, RNF217, MAP3K2, RBM43, CHD2, PPP1R13L, TNFRSF10B, MAP2K1, PER2, OSMR, SLC12A6, EFNA3, FAM216A, LPIN2,
SLC45A1, SUN1, TNFRSF10A, ARID3A, MANBA, DNHD1, AKAP12, ANKRD37, SCARB1, TIPARP, GPRC5C, AK4, SGSM2, KLF9, NUDT13, RSBN1, SLC25A36, RHCE, CD109, GPRC5A, NCKIPSD, FOXO3, CSRP2, UFSP2, DHRS3,
MBNL2, DCBLD1, SFXN3, ZC3HAV1L, DDX50, RXRB, CCDC28A, RSPH3, DOT1L, RLF, NBR1, RHPN2, PDCD4, PFKFB3, CAST, MKNK2, EFEMP2, RBPJ, PLXNA3, RAB40C, ADAMTS16, DNTTIP1, MYO1E, BCKDK, ARHGEF37,
HERC3, MARCKS, DHX32, LMNTD2, RND3, TEC, BHLHE41, POFUT4, ZSWIM4, DHX40, SHB, HIVEP2, TESK2, TBC1D8B, THSD1, KDM4C, PKM, DEPTOR, DYNC2I1, UAP1, ALDOC, NHS, TUFT1, BNIP3L

Set: PMC7925689-41467 2021 21687 MOESM10 ESM.xlsx-A HIF1A-Unnamed 8 HIF1A
Study: PMC7925689
